familial hyperaldosteronism IV
Homo sapiens, Rat Genome Database disease ontology annotations

A familial hyperaldosteronism that has material basis in heterozygous mutation in the CACNA1H gene on chromosome 16p13.

Identifier: DOID:0061250
Synonyms: ALDOSTERONISM, PRIMARY, AND HYPERTENSION; Familial Hyperaldosteronism, Type IV; FH IV; HALD4
Parent terms: is a autosomal dominant disease; is a familial hyperaldosteronism
Evidence codes: IAGP association of genotype and phenotype

Genes annotated directly (1):
- CACNA1H (calcium voltage-gated channel subunit alpha1 H): IAGP from ClinVar; IAGP from OMIM; IAGP from ClinVar PMID:12891677; 17 more
